# MYF6 (myogenic factor 6)

Organism: Homo sapiens
Source: ChEA3 tissue library, adipose
Content: genes co-expressed with the factor in samples of this tissue

Co-expressed genes (300):
CACNA1S TMSB15A KLHL41 ACTN2 MYH3 UNC45B ACTC1 MYL1 TRIM54 MYL4 DOK7 MYOD1 MYBPH CAVIN4 TNNC1 ENO3 MYF5 HJV MYL11 CHRNA1 PAX7 CACNG1 SCN5A MYMK TNNT2
UTS2R MSTN SMPX RAPSN TNNI1 SRL SCT RPL7P3 SHD PRKAG3 SOX8 KREMEN2 LCE3A ASB5 SMYD1 DUSP13B CHRND VGLL2 MEGF10 STAC3 ITGB6 COX6A2 CAV3 ARPP21 KISS1
C6orf15 GREP1 SSTR5 HSPB3 FNDC5 PACSIN1 PRR32 FITM1 NOTUM SHCBP1 MYO18B SBK2 VASH2 H2AZ1 KRT80 MCHR1 ACTG1 RP11-564D11.3 FOLR1 CEP55 HNRNPAB MYBPC2 PLK4 PITX3 HDAC2
NUF2 RP11-381E24.1 PLEK2 OTOF MTFR2 CCDC34 KIF23 RAB15 CGB8 ARHGAP11A CEACAM16 PCDH8 FGFR4 RAD51 GAR1 ACTA1 CSDC2 HHIPL2 FBL TMEM244 MIS18A RP11-178C3.8 ARSI RHEBL1 AGTR2
CFL2 ADGRA1 PRPS1 ZWILCH RP11-766F14.2 GRPR EXOSC9 CENPW PIMREG CKM ATP5MC1P4 SPDL1 JPT1 MZT1 CHRNG CTPS1 NPAS4 ZNF732 RMI1 ITGB1BP2 ANP32E TEAD4 RCAN1 ZWINT CENPA
CENPF APCDD1L CCNA2 YWHAH PSMC3IP PKMYT1 JPH2 RAD51AP1 CKAP2L IL17B ERFE XIRP1 AC243687.1 GREM1 PSMD2 KHDRBS1 UHRF1 SMS AC108463.2 ADAM19 CTB-60B18.22 FXYD4 RELN PTGES3 PDIA3
SPHK1 SAMD11 RAD54L TCF19 CDH15 VEGFC CDCA8 C9orf40 POU4F1 CENPU UBE2S RP11-426L16.10 PERM1 DNAJB11 SOST ACTB MRPL9P1 KIF11 RP11-799D4.1 SRSF9 C18orf54 HPRT1 SGCA TK1 FBXO5
UBE2FP1 CDK1 CENPE FLNC NCAPG PDAP1 RP11-78F17.3 SH2D5 RUMY4 HNRNPM ERLIN1 RELL2 CH507-42P11.2 GGT8P DEK HS6ST2 C1QL4 RP11-134G8.2 BANF1 TPM1 LRRC14B PFN1 ACTL6A PSMC3 SNRPF
KIF18A CFL1 SEMA7A SMIM21 SKA3 POSTN LYAR ACAN DIAPH3 SYNPO2L CIP2A SKA2 TMED9 ACTR2 PRC1 CBX1 CDK2AP1 PPFIA4 TNNC2 TPM4 RP11-848P1.7 ERH ATIC HSP90B1 MKI67
DSCC1 TNFRSF12A TTC9 TAS1R1 PSMC5 TNNT1 HDGF RP11-201K10.3 RP4-614C10.4 YWHAQ C12orf75 COTL1 IGFBP1 STYXL2 JPH1 PBK SUMO1 HPF1 PRTFDC1 RP11-7F17.1 BORA KLHL40 AJUBA PLEKHN1 MAD2L1
DCTPP1 ARL3 INS-IGF2 CAPZB E2F8 RP11-27I1.6 IL20RA HNRNPD TROAP RP11-578F21.10 CTD-2503O16.1 BUB1 E2F1 MICAL2 PBDC1 YWHAE EIF3J STMN1 UBE2N MAPRE1 MELK KIFC1 FOXM1 RUMY2 SCX
DEPDC1 MRFAP1 WRAP53 FGF5 TACR3 UBE2E1 ARPC3 ANLN CBX3 HNRNPR RP11-56M3.1 PSRC1 TMEM50A SRPK3 WNT7B BRIP1 CDC25A SNRPA1 TAGLN3 SEC61G PTPRR SPAG5 HMGB2 TNNI2 MND1
